dTMP kinase activity
Escherichia coli K-12, Gene Ontology annotations

Catalysis of the reaction: dTMP + ATP = dTDP + ADP.

Identifier: GO:0004798
Synonyms: thymidylate kinase activity
Parent terms: is a deoxynucleoside phosphate kinase activity, ATP as phosphate donor
Aspect: molecular function
Evidence codes: IBA biological aspect of ancestor; IDA direct assay; IEA electronic annotation

Genes annotated directly (3):
- tmk (Tmk): enables, IDA PMID:6319360; IDA PMID:8631667; IEA; IBA
- yghR (putative ATP-binding protein YghR): enables, IBA
- yghT (putative ATP-binding protein YghT): enables, IBA
